# Vinblastine Action Pathway

Organism: Mus musculus
Source: SMPDB, Enrichment Map gene sets
Note: members projected from human orthologs

Genes (10):
- Trp53 (transformation related protein 53)
- Cyp3a16 (cytochrome P450, family 3, subfamily a, polypeptide 16)
- Abcc1 (ATP-binding cassette, sub-family C member 1)
- Abcc10 (ATP-binding cassette, sub-family C member 10)
- Abcb1a (ATP-binding cassette, sub-family B member 1A)
- Abcc2 (ATP-binding cassette, sub-family C member 2)
- Cdkn1a (cyclin dependent kinase inhibitor 1A)
- Tubb1 (tubulin, beta 1 class VI)
- Tuba1b (tubulin, alpha 1B)
- Abcc3 (ATP-binding cassette, sub-family C member 3)

Identifier: SMP0000436
